Gene list: cks1b
Species: Homo sapiens
Database: Harmonizome dataset GeneRIF Biological Term Annotations
Description: CDC28 protein kinase regulatory subunit 1B. CKS1B protein binds to the catalytic subunit of the cyclin dependent kinases and is essential for their biological function. The CKS1B mRNA is found to be expressed in different patterns through the cell cycle in HeLa cells, which reflects a specialized role for the encoded protein. At least two transcript variants have been identified for this gene, and it appears that only one of them encodes a protein. [provided by RefSeq, Sep 2008] (NCBI Entrez Gene Database, 1163)
Set type: biological term
Association: gene-biological term associations from literature-supported statements describing functions of genes
Measurement: association by literature curation

Genes (8):
- CCND3 (cyclin D3)
- CCNE1 (cyclin E1)
- CDK2 (cyclin dependent kinase 2)
- CDKN1B (cyclin dependent kinase inhibitor 1B)
- CKS1B (CDC28 protein kinase regulatory subunit 1B)
- IKBKB (inhibitor of nuclear factor kappa B kinase subunit beta)
- IL2 (interleukin 2)
- SKP2 (S-phase kinase associated protein 2)
